# ZSCAN18 (zinc finger and SCAN domain containing 18)

Organism: Homo sapiens
Source: ChEA3 tissue library, cervix
Content: genes co-expressed with the factor in samples of this tissue

Co-expressed genes (300):
PRELP, EPHB3, HID1, GREB1, SLC34A2, TAFA5, ZNF83, FBLIM1, BEND7, RAB25, CD6, ALOX12P2, SOD3, TBX2, BMP4, DNAI4, PREX2, ADCY1, SLC22A17, SLC44A4, AKR1E2, RORA, HLA-E, ADAMTS2, IKZF3,
LLNLF-173C4.1, SERINC5, PHLDB1, PTGDS, SCN5A, EBF4, CD34, MICAL2, SPARCL1, IGHV4-28, ESR1, PPM1F, AC009237.8, GFRA2, CXCR5, TIAM1, ZNF528, RGS12, PRDX3P4, COL18A1, CNN1, TBC1D22A, MCRIP1, C11orf96, AKT3,
TLE1, GPR15, RTL5, CD8A, IGFBP2, PPP1R13B, ZNF875, IGLJ3, EFS, AKR1B10, BCAS1, SULT2B1, HIC1, RELN, RAMP3, APPBP2, SFRP4, ZDHHC20, IGHG2, EPHA4, GAS6, IGHV1OR15-9, PIK3R1, PLEKHM1P1, MXRA5,
SHROOM2, TRAJ36, IGDCC4, TNFRSF14, IGLV2-8, NRROS, IGHV3-6, RPL32P1, PDLIM4, RP11-274B21.12, ZDHHC1, KIAA0408, TNXB, CLN8, IGKV3-20, VCAM1, ACVRL1, IGLL5, IGHV3-72, TSPAN5, PLEKHM1, PDGFRB, IGKV3-11, ZNF516, IGHG1,
KAZN, IL34, DCC, PTGIS, IGLV2-14, GFRA1, ZNF862, IGFBP5, IGKV1-8, C2, ADAMTS9, ACSS1, IGHV1-14, IGHV3-62, STAB1, FLNC, BMP7, CNIH3, SHC2, KCNA5, TRBV15, LRCH3, CCDC192, CFAP91, IGKV1-33,
TRAV8-4, WDFY4, RP11-231N9.1, SHANK2, LRRD1, KIAA0513, ITGA8, IGHJ2, ITPKB, GIMAP3P, H2BC6, MAPK13, FAM180A, TRAJ6, PPP1R16B, SPPL2A, IGLC3, GPR174, BMS1P17, IGHV3-13, VWA1, FGFR1, IGHV3-71, IGKV2-24, IGKV6D-21,
VANGL2, SPPL3, TMEM86A, IGHV3-63, RNF180, IGKV1D-43, FGD5, FOXO1, ADAMTS4, PARD6G, MLPH, IGHV3-74, FAM30C, IGHV1-67, CTD-2331H12.8, TRAJ9, TNC, IGHV3-23, IGLC1, TAMALIN, GPR4, IGKV1-5, TOLLIP, PPP2R3A, CCDC149,
IGHV4-55, PTK7, CHFR, TRBJ1-5, ABCC9, IGKV2-40, IGHJ1, CRISPLD2, PLEKHH2, KDR, TRAJ29, TRBJ1-6, DENND10, ZNF185, PLA2G15, MALRD1, UBA7, TRBV7-6, APBA2, HDAC11, IGHJ3, FAM157A, TRAJ50, PSD4, IGHV3OR16-8,
SORL1, ATL1, IGHV3-21, B3GALT1, IGHJ4, IGHV4-39, IGHJ2P, DYSF, GALNT16, CEP112, SLC66A2, CYP7B1, ABI3BP, UPK3BL1, GPR27, SHH, HS3ST4, IGHV3-66, SPATS2L, IGKV2-28, TRAJ23, MGAT1, ABTB3, ZNF461, FER1L5,
IGKV1-12, CPNE5, IGLV3-19, ZNF829, ELN, TBC1D20, ZNF418, IGHA2, CCDC69, IGLV5-45, LRRC32, TRAJ7, LCN6, RP11-428I12.1, IGKV3-15, CTD-3088G3.8, AL049829.1, ACSM3, TRBJ2-7, IGLC2, FREM2, RAB36, ADGB, UGDH, TRIM69,
HDAC9, APOE, BDKRB1, SYNPO2, FAM30B, TRBV6-5, CRCP, DNM1P46, RP11-231C18.3, IGKV2D-29, IGLV1-51, DOC2B, IGHV4-59, TRBV2, IGKV1D-35, ZNF71, HBA2, GINM1, TRBV9, COL13A1, IGLV2-23, RFTN1, LRRC43, ZFP2, ARSD,
DCHS1, TRBV4-1, RP11-542C16.2, NFATC1, NBEAP1, ATP2C2, DUOX1, RGS11, KCNE3, IGHV1-69-2, HEYL, RAMP2, TRAV26-2, TRBV29-1, DSCAM, XAGE1A, AC098614.2, TRAJ1, PCDH19, IRAG1, ZNF470, RIPK1, ZNF761, GJA4, TCEAL3
